# LINC02477

Organism: Homo sapiens
Source: Enrichr library lncHUB lncRNA Co-Expression
Set type: genes whose expression correlates most with the named gene across public RNA-seq samples
Resource: https://amp.pharm.mssm.edu/lnchub/

Genes (100):
- ADIPOR1 (adiponectin receptor 1)
- AJUBA (ajuba LIM protein)
- APCS (amyloid P component, serum)
- BNC1 (basonuclin zinc finger protein 1)
- BPTF (bromodomain PHD finger transcription factor)
- C17orf58 (chromosome 17 open reading frame 58)
- CCSER1 (coiled-coil serine rich protein 1)
- CDH3 (cadherin 3)
- CERS3 (ceramide synthase 3)
- CFAP20DC (CFAP20 domain containing)
- CFAP251 (cilia and flagella associated protein 251)
- CFHR5 (complement factor H related 5)
- CLCA2 (chloride channel accessory 2)
- CNGB1 (cyclic nucleotide gated channel subunit beta 1)
- COL17A1 (collagen type XVII alpha 1 chain)
- COL7A1 (collagen type VII alpha 1 chain)
- CYB5R1 (cytochrome b5 reductase 1)
- DENND2C (DENN domain containing 2C)
- DLK2 (delta like non-canonical Notch ligand 2)
- DSC3 (desmocollin 3)
- DSP (desmoplakin)
- DUSP7 (dual specificity phosphatase 7)
- ECHDC3 (enoyl-CoA hydratase domain containing 3)
- EXT1 (exostosin glycosyltransferase 1)
- FAT2 (FAT atypical cadherin 2)
- FGL1 (fibrinogen like 1)
- FRRS1 (ferric chelate reductase 1)
- FST (follistatin)
- GJB2 (gap junction protein beta 2)
- GJB3 (gap junction protein beta 3)
- GJB5 (gap junction protein beta 5)
- GJB6 (gap junction protein beta 6)
- GSDMC (gasdermin C)
- HP (haptoglobin)
- HPR (haptoglobin-related protein)
- HR (HR lysine demethylase and nuclear receptor corepressor)
- HS6ST3 (heparan sulfate 6-O-sulfotransferase 3)
- IFFO2 (intermediate filament family orphan 2)
- IL20RB (interleukin 20 receptor subunit beta)
- IL36G (interleukin 36 gamma)
- INHA (inhibin subunit alpha)
- IPPK (inositol-pentakisphosphate 2-kinase)
- IRF6 (interferon regulatory factor 6)
- ITGA6 (integrin subunit alpha 6)
- JAG2 (jagged canonical Notch ligand 2)
- KAT6B (lysine acetyltransferase 6B)
- KLC3 (kinesin light chain 3)
- KRT14 (keratin 14)
- KRT16 (keratin 16)
- KRT5 (keratin 5)
- KRT6A (keratin 6A)
- KRT6B (keratin 6B)
- KRT6C (keratin 6C)
- KRT75 (keratin 75)
- LAMA3 (laminin subunit alpha 3)
- LAMB3 (laminin subunit beta 3)
- LTB4R2 (leukotriene B4 receptor 2)
- MAPK6 (mitogen-activated protein kinase 6)
- MBTD1 (mbt domain containing 1)
- MRAP (melanocortin 2 receptor accessory protein)
- MYO1B (myosin IB)
- NECTIN1 (nectin cell adhesion molecule 1)
- NRG1 (neuregulin 1)
- NXPH1 (neurexophilin 1)
- PANX1 (pannexin 1)
- PC (pyruvate carboxylase)
- PERP (p53 apoptosis effector related to PMP22)
- PKP1 (plakophilin 1)
- PLEKHF2 (pleckstrin homology and FYVE domain containing 2)
- PLEKHG5 (pleckstrin homology and RhoGEF domain containing G5)
- PRRG4 (proline rich and Gla domain 4)
- PSMD12 (proteasome 26S subunit, non-ATPase 12)
- PTHLH (parathyroid hormone like hormone)
- RHOD (ras homolog family member D)
- RXRA (retinoid X receptor alpha)
- SAA2 (serum amyloid A2)
- SAA2-SAA4 (SAA2-SAA4 readthrough)
- SACK1B (scaffolding CK1 anchoring protein B)
- SACK1G (scaffolding CK1 anchoring protein G)
- SERPINB5 (serpin family B member 5)
- SFN (stratifin)
- SH2D5 (SH2 domain containing 5)
- SLC10A6 (solute carrier family 10 member 6)
- SLC2A1 (solute carrier family 2 member 1)
- SLC38A2 (solute carrier family 38 member 2)
- SOWAHC (sosondowah ankyrin repeat domain family member C)
- TDRD15 (tudor domain containing 15)
- TECRL (trans-2,3-enoyl-CoA reductase like)
- TENM2 (teneurin transmembrane protein 2)
- THSD1 (thrombospondin type 1 domain containing 1)
- TMEM150C (transmembrane protein 150C)
- TMEM154 (transmembrane protein 154)
- TMTC3 (transmembrane O-mannosyltransferase targeting cadherins 3)
- TNFAIP1 (TNF alpha induced protein 1)
- TP53AIP1 (tumor protein p53 regulated apoptosis inducing protein 1)
- TUBA4A (tubulin alpha 4a)
- UBE2K (ubiquitin conjugating enzyme E2 K)
- ULBP2 (UL16 binding protein 2)
- VSTM2A (V-set and transmembrane domain containing 2A)
- WNT3A (Wnt family member 3A)
